# KIAA1683 human tf ARCHS4 coexpression

Organism: Homo sapiens
Source: Enrichr library ARCHS4 TFs Coexp
Set type: genes whose expression correlates most with the named gene across public RNA-seq samples
Resource: http://amp.pharm.mssm.edu/archs4

Genes (299):
PPIAL4G NUGGC TCTN1 RASEF METTL21A ZNF562 TMEM266 SEPTIN7P2 GOLGA2P5 AL136097.1 RP11-15G8.1 CHD2 RNF125 RP11-497H16.5 CCDC125 HINFP ZNF431 POT1 TRIM73 MYO15B FER1L5 INTU SULT1B1 KDM4B HSBP1
HECTD4 GTF2IP20 ZBTB25 LMNTD2 RIPPLY3 RP11-455G16.1 EXD3 ANKRD36B ADAMTSL3 CASZ1 NEDD4 PARP15 OR1AB1P ATXN7 SPRYD4 FAM153B JUND TMEM192 PROSER3 PER1 RP11-274B21.2 ACSF3 NR4A1 DRC8 SNRPGP14
C2orf92 GSG1 WTIP MAST4 STARD9 IGSF9 ORAI2 ZNF665 ASB3 FAM228B MRNIP RP5-1000K24.2 POGZ RP11-1212A22.1 DNASE1 CYB5R5 ZBTB8B SCAND2P KIR3DX1 TIPE1 HMCN2 NBR2 LMBR1L HELB DNAH2
TEX101 KMT2E MYCBPAP PHF12 WDR97 SZT2 PILRB ZNF793 SPATA6L IRGQ MTRFR ECHDC2 RP11-111M22.2 LRRC37A3 CBFA2T2 RP11-12A20.4 RGPD5 RPAP2 AC073065.3 SLC25A45 SACK1F CEP43 ZNF713 HNRNPA1P54 AC156455.2
MAML3 ZNF331 MROH7 PLXNA3 NEIL1 ARL17A CREBBP SLC14A2 MLXIP MNT PCDHA4 BTBD19 BAZ2B TOGARAM2 MEIOC AP000347.2 HLA-DQA1 TCAF2 CCDC30 RAD9A MIPOL1 NPFFR1 RP11-216M21.1 CFAP221 EFCAB12
WDR90 SCLY MSI2 ADGRD2 ZNF462 SHISA9 PKD1L2 CICP14 SIDT2 SFT2D2 HMGN2P46 GK5 ASTN2 SNX29P2 PDCD6IPP2 CSMD3 LENG8 FAM241A TSLIG3C NPIPA1 ZNF774 ACKR2 RP11-974F13.5 KIAA2012 TMEM212
KIAA1328 CCDC187 ATXN3 MTHFR GFOD2 ARID1B GTF2IP7 PCDHB13 CFAP69 IRF2BPL TMEM213 CFLAR ASB18 PDZD7 CNKSR3 CACNA1A SDK1 ZNF169 ARID1A PAAF1 TRIM56 AC008132.13 AGO3 PCSK7 LRRC37A4P
ARHGEF38 SIPA1L3 ODF2L RP5-1132H15.3 ZBTB8A GTF2IRD2 CCDC180 RAD51D FAM221A FRK RP11-804M7.1 PLA2G6 MYO15A ZNF814 MORN3 FOSB KCTD19 OPA3 TMPRSS11BNL C2orf81 MORC4 RILPL1 POU2AF1 STK33 PEAK1
AC110926.4 NUMBL FSIP2 POLR2J3 TTC7B KSR2 SPACA6 PTGER4 WDPCP C4orf36 ZNF382 C5AR2 KLHDC4 ZNF8 CA5A DOP1B DAPK2 WHRN ZNF726 CLN5 MCF2L2 C2CD3 CYSLTR1 CLK3 ATP9B
HLA-V ARFGEF3 HCAR1 MAP2K6 CHST12 RNFT2 OR7A17 EML6 WNK2 ZNF891 ADAM29 MECP2 ENOSF1 PDE4C AC025335.1 C1orf167 CCDC159 ACOT11 NPIPB4 OLA1P3 ZC3H11D ATAD3C EP300 LRRC37A5P RP11-307A17.2
ZNF445 KLK4 BLOC1S6 FTO KCNK6 NUMA1 ANO7 ZNF101 CHFR ZNF264 KMT2D SLC35E3 NDUFV3 NEK8 CACNA1D KCNH6 GNRHR2 L2HGDH PLEKHM1P1 LRRC37A2 RP11-10O17.1 RPS6KA5 UNC80 KDM6B MDM4
RGS12 RSRC2 TMEM63C ELAPOR1 CATSPERG RP11-536C10.3 ZNF506 CNR2 GOLGA8R LRMDA XKR9 PAICSP4 AC018442.1 RERE TTLL3 USHBP1 GOLGA2P2Y ZNF585B PNPLA7 MYLK3 DMAC2L RP11-252A24.2 ZNF26 KMT2A
